# LSM2

Organism: Homo sapiens
Source: miEAA, miRTarBase mature

microRNAs (20):
- hsa-miR-1321
- hsa-miR-149-3p
- hsa-miR-4271
- hsa-miR-4510
- hsa-miR-4646-5p
- hsa-miR-4725-3p
- hsa-miR-4728-5p
- hsa-miR-4739
- hsa-miR-4756-5p
- hsa-miR-583
- hsa-miR-6127
- hsa-miR-6129
- hsa-miR-6130
- hsa-miR-6133
- hsa-miR-6780b-5p
- hsa-miR-6783-5p
- hsa-miR-6785-5p
- hsa-miR-6873-5p
- hsa-miR-6883-5p
- hsa-miR-760
